microRNA set: Diabetes Mellitus Type 2
Species: Homo sapiens
Database: miEAA, miRWalk Diseases mature

microRNAs (1):
- hsa-miR-30a-5p
